Organism: Mus musculus
Source: Gene Ontology annotations
Aspect: biological process
Evidence codes: IMP mutant phenotype; ISO sequence orthology

Genes annotated directly (3):
- Cln3 (CLN3 lysosomal/endosomal transmembrane protein, battenin): involved in, IMP PMID:20219947
- Mllt6 (myeloid/lymphoid or mixed-lineage leukemia; translocated to, 6): acts upstream of or within, IMP PMID:21546577
- Slc5a2 (solute carrier family 5 (sodium/glucose cotransporter), member 2): involved in, ISO

GO term: renal potassium excretion
The elimination of potassium ions from peritubular capillaries (or surrounding hemolymph in invertebrates) into the renal tubules to be incorporated subsequently into the urine.
Identifier: GO:0036359
Synonyms: renal K(+) excretion; renal K+ elimination; renal potassium ion excretion
Parent terms: is a renal tubular secretion
